ADNP2 (ADNP homeobox 2)
Homo sapiens, ChEA3 tissue library, skin

Content: genes co-expressed with the factor in samples of this tissue

Co-expressed genes (300):
JADE3 SINHCAF PAWR JARID2 STK26 KBTBD8 ZNF649 FAM169A SEPHS1 HOMER1 TRIM71 RP5-862P8.2 ARL5B SALL4 LIN28A STRBP SMARCA5 RBM27 NUP205 G3BP2 LIN28B CECR2 KIAA1958 ACVR2B G3BP1
USP44 MSH2 RRP1B ARHGAP19 CTD-2561J22.2 BNIP3P9 ARID3B DNMT3B RP5-1155K23.4 RIMS4 NUCKS1 NLN IGF2BP1 CD24 FZD5 BEND4 NR6A1 ADD2 DHTKD1 PROKR1 SMPD4 CAMKV CRIP3 L1TD1 SALL2
UNC5D CRKL KLHL23 MEX3C PDE9A TMEM203 CBX2 POLR3G CRYGEP TAFA4 GRID2 CRIPTO RCC2 TAF4B RCOR2 MRPL20P1 N4BP3 VRTN HSPA4 PPP1CC ZIC5 ANKRD18CP TMEM132B MSH6 TUNAR
KIF1A CCNJ USP9X SERBP1 RP11-76E16.2 SP4 GMCL2 KLKB1 DSCC1 NAP1L3 CNTNAP2 KDM6A ZNF204P RP11-155G14.1 TUBB2B ATP5PDP3 ANAPC1 SIRT1 HNRNPL AGPAT5 ZNF92 ZIC3 XPO1 KIF5C VWDE
HTR7 TNPO3 NUFIP2 CALB1 ZNF525 CTTNBP2 YBX2 PLS1 AC124312.1 ZBTB39 RFWD3 ACLY PDZD4 MATR3 SRSF1 OTX2 RP11-382A20.3 PLA2G3 RP11-554D14.2 PHC1 ANKRD24 FNBP1L CHD7 APELA SYT6
RP11-72H11.1 WNK3 PHF21B PSIP1 SRPK1 RP11-402L1.12 ZIC2 DEPDC1B SNRPN TRIM24 ZNF462 GABRB3 BUB1B RP11-255A11.4 AC007325.3 AC023491.1 NUP153 H1-6 HIBADH OPA1 CLIC4P3 MDN1 RASL11B CHST4 KLHDC7A
HNRNPK OGDHL PAICS NMRK2 RP11-420K14.3 SLC16A1 ZNF678 CENPVL1 RP11-141O19.1 ZFP42 RP11-417N10.5 DPPA4 JADE1 KCNG3 NKX1-2 RNF138 RPL13P6 PIM2 PODXL AK4 PHC1P1 UBA2 SELENOI ZDHHC19 ORC2
YES1 HSPD1 KDM1A CTC-458A3.1 SET BNIP3P22 RP11-601I15.1 CXADR XPR1 TERF1 CTBP2 FRAT2 TDRP DDX21 RPL19P13 RBM12 SMAD4 MCM4 MMP24 NNAT LAPTM4B PARG RP11-366M4.17 DMAP1 WDHD1
XRN2 HNRNPA1P13 SCN4A VASH2 CBS ZNF354C LBR NKAIN1 KCTD8 PROM1 ANOS1 FGFBP3 NDC1 GS1-309P15.4 MARS2 STK35 CENPH MSANTD3-TMEFF1 AZIN1 ZNF732 ZDHHC22 BEND3 LRPPRC CNMD CEBPZ
ZSCAN10 LRRN1 SLC7A3 TET1 KIRREL2 HESX1 BCL9 AKAP1 GEMIN5 MED12L CTC-550B14.1 KDM5B DCP2 SYT1 PRDM14 ORC1 WDR33 CALCR SEMA6A GTF3C4 RP5-882O7.1 CPSF6 TXLNG TRIM28 GABRA5
EPHA1 PANK3 CSE1L SYT4 ZNF730 LARP7 LRRC3B HASPIN RP1-127B20.4 RP11-667M19.9 GPR27 TMEM178B TFAM RPRD1A RAB17 USP10 HTR2C ZBED4 MAP7 TTC9 PRM1 JAKMIP2 PCDHAC1 CDCA7L CELF1
RIMKLB CD2AP PRKCI PFAS NLGN4X MSX2P1 ZMYM2 LIG3 HSP90AB1 ILF3 AFDN RP11-54D18.4 RPL36AP55 RP1-302G2.5 IL17RD IGF2BP3 GALNT17 PPP2R1B NFE2L3 FAM131B CDCA4 UNC13A NEMP1 EPCAM GLDC
